# ACBD5

Organism: Homo sapiens
Source: Harmonizome dataset Pathway Commons Protein-Protein Interactions
Set type: interacting protein
Association: protein-protein associations from low-throughput or high-throughput protein-protein interaction data
Measurement: association by data aggregation

acyl-CoA binding domain containing 5. This gene encodes a member of the acyl-Coenzyme A binding protein family, known to function in the transport and distribution of long chain acyl-Coenzyme A in cells. This gene may play a role in the differentiation of megakaryocytes and formation of platelets. A related protein in yeast is involved in autophagy of peroxisomes. A mutation in this gene has been associated with autosomal dominant thrombocytopenia. Alternative splicing results in multiple transcript variants. [provided by RefSeq, Jul 2014] (NCBI Entrez Gene Database, 91452)

Genes (220):
FANCI DYNC1LI2 ARF4 ATP1A1 PHGDH ARF6 PKN2 BZW1 ABCD3 MATR3 BZW2 SEPTIN9 MYO18A FAR2 TTC39B LLGL2 SNX5 ARL1 TPM3 GOLPH3 DYNC1H1 RHEB PTGES2 TMEM11 PLEK2
GAPDH TLN1 SRP72 ADD1 RPN2 RPN1 FDFT1 PIGS DYNC1LI1 HADHB DPY19L3 CTNNB1 HADHA NAA15 CNN2 ACADVL PHB1 PFKP MYH14 CNOT9 MAPK1 PKM MYH9 RABL6 NIPSNAP1
COPA NSF SLC25A3 ARHGAP1 NUDT4 DDB1 COPB2 TMEM109 MOGS SEC22B DYNC1I2 CD9 LGALS3 CAPZB CUL3 SLC25A5 HLA-A LRPPRC DCAF11 RALA SPTBN1 RAN B3GAT3 ARF5 RAB6A
DRG1 DIAPH1 TFRC ARCN1 RALB STARD10 SEPTIN7 AHNAK AP2B1 RAC2 G3BP1 EPCAM SRP9 ADAP1 CEP170 UBC PLLP XPO7 SRPK1 UBE2N MTCH2 PLS1 AIP CLIC1 ZC3H15
MYO1E TMEM33 RANBP1 CSE1L NTPCR VTA1 AP1B1 SPTAN1 LDHA HLA-B TBC1D4 STXBP5 UCK2 SQOR PGAM1 PDS5A TPD52 RBBP7 PPP1CA SLC25A24 ADD3 SSRP1 ACP1 DTYMK RAB11A
TPD52L2 MX1 CHMP2A RRAS SAR1A SARNP NEDD4L SEPTIN11 VPS51 GCN1 GNPAT TRIM28 IQGAP1 CYTH1 HSDL2 NDUFS8 SEPTIN2 HAT1 EHD4 FNTA SRP54 LBR NIPSNAP2 DDA1 DUSP23
NSDHL CDK1 KRAS PITPNB ACTB ARF3 CFL1 LRRC59 CPT1A HSD17B4 SCCPDH SNAPIN DSTN REPS1 PHLDB1 COPB1 CYTH2 CYTH3 ESYT1 CAPZA1 KPNB1 KIF5B ARHGAP8 ANKHD1 ABCB10
ERAP1 SGPL1 FASN DNM2 TSPAN8 VSNL1 EHD1 ITGB4 NACA COMT TMOD2 AP3S1 TMOD3 ACSL3 DPY19L1 CLTC CDH1 CCDC47 ACSL5 CYFIP1 EPB41L2 ECPAS TMEM160 PDZD8 PFKL
G6PD POTEE CTNND1 MARCKSL1 ETHE1 AGPS LGALS4 CHMP4B ALDH1B1 SLC25A1 ITGA6 SCP2 PTPN9 AKT1 XPO1 TAGLN2 DCAF1 SFXN1 ITGB1 HLA-H

Link: http://www.ncbi.nlm.nih.gov/gene/91452
